# EEF1A2

Organism: Homo sapiens
Source: miEAA, miRTarBase mature

microRNAs (8):
hsa-miR-155-5p, hsa-miR-192-5p, hsa-miR-215-5p, hsa-miR-342-3p, hsa-miR-412-3p, hsa-miR-663a, hsa-miR-663b, hsa-miR-744-5p
